oxiglutatione
Homo sapiens, DSigDB

Evidence: text mining of abstracts

Genes named with it (123):
- GPX1 (glutathione peroxidase 1): PMID 24862559, 24376870, 23665394, 24054539, 19364380, 20194575
- SLC26A1 (solute carrier family 26 member 1): PMID 20421342, 20088501, 20211940, 20079720, 23047025, 22118872
- GSTK1 (glutathione S-transferase kappa 1): PMID 22173405, 22223469, 23711374, 23238546, 22387602, 22119775
- ACHE (acetylcholinesterase (Yt blood group)): PMID 22921351, 24599255, 21787733, 22348951, 19821026, 20932872
- OGT (O-linked N-acetylglucosamine (GlcNAc) transferase): PMID 20530845, 23296534, 23816992, 22365600, 21472528, 24131013
- PDXP (pyridoxal phosphatase): PMID 21071633, 24847092, 23592951, 24936441, 19951071, 21402726
- PRDX5 (peroxiredoxin 5): PMID 22051046, 19840868, 23956095, 24607690, 19951944, 21051543
- IRF6 (interferon regulatory factor 6): PMID 21601408, 22169416, 23831038, 21602605, 23921197, 21550026
- RNASEH2A (ribonuclease H2 subunit A): PMID 23670091, 19951071, 21284943, 23811213, 22185916, 22185916
- DSTN (destrin, actin depolymerizing factor): PMID 22561702, 24040747, 19951944, 23946468, 21526215, 21832133
- FEZF1 (FEZ family zinc finger 1): PMID 21124746, 21752569, 21412047, 20540529, 20209506, 24515487
- ERVW-1 (endogenous retrovirus group W member 1, envelope): PMID 23242014, 24941220, 23909558, 20825246, 23292036
- HP (haptoglobin): PMID 22677411, 23389048, 24103369, 20235269, 22223312, 21338062
- CYCS (cytochrome c, somatic): PMID 20348099, 20831446, 21071633, 20510348, 24607690, 23811723
- APEX1 (apurinic/apyrimidinic endodeoxyribonuclease 1): PMID 20956028, 23898661, 24641832, 20653891, 23791109, 24337968
- ST3GAL4 (ST3 beta-galactoside alpha-2,3-sialyltransferase 4): PMID 21851169, 20620209, 23312093, 21716679, 20737515
- SLC25A20 (solute carrier family 25 member 20): PMID 22250211, 23215693, 21476075, 19874138, 21148766, 24266766
- ABCA1 (ATP binding cassette subfamily A member 1): PMID 21651451, 22227475, 23751346, 20828747, 23583805, 20067817
- IL10 (interleukin 10): PMID 20635674, 23180154, 20533854, 20413633, 21284943, 22357743
- RHO (rhodopsin): PMID 22743316, 20864946, 21851169, 22442691, 23842712, 20497365
- NPHS1 (NPHS1 adhesion molecule, nephrin): PMID 21601408, 20061170, 24024176, 22484611, 21665555, 22928106
- NR3C1 (nuclear receptor subfamily 3 group C member 1): PMID 23593298, 19364380, 21526215, 21716679, 21832133, 20737515
- ACKR5 (atypical chemokine receptor 5): PMID 22561630, 24576857, 21920519, 24552382, 24552382, 20939865
- MUC5AC (mucin 5AC, oligomeric mucus/gel-forming): PMID 22042768, 22812418, 21768105, 21768105, 21819298, 19562481
- CSN2 (casein beta): PMID 21469647, 24006841, 21049935, 22225833, 20839391, 24120393
- HMOX1 (heme oxygenase 1): PMID 20638469, 20362658, 20362658, 22186191, 24563378, 20421342
- PGP (phosphoglycolate phosphatase): PMID 23399563, 23811723, 20333468, 21940336, 23743147, 22739068
- SCD (stearoyl-CoA desaturase): PMID 22763123, 21148766, 24443349, 21300801, 21952229
- TAS2R62P (taste 2 receptor member 62, pseudogene): PMID 22045490, 20490902, 22711553, 22572242, 22628295
- MAOB (monoamine oxidase B): PMID 23216354, 22982254, 22982254, 22982254, 20026515
- PNPLA3 (patatin like domain 3, 1-acylglycerol-3-phosphate O-acyltransferase): PMID 21895711, 21206006, 22675305, 21185935, 23585283
- GCLM (glutamate-cysteine ligase modifier subunit): PMID 21530646, 24443098, 20362658, 20362658, 22855800, 20573956
- LDHA (lactate dehydrogenase A): PMID 21315707, 22764078, 20391124, 20510348, 21061470, 21046982
- GLUD1 (glutamate dehydrogenase 1): PMID 20962900, 20500987, 21184795, 22865599, 22921203, 21430206
- ROS1 (ROS proto-oncogene 1, receptor tyrosine kinase): PMID 23522068, 21371295, 24605597, 22169416, 20831446, 21056100
- NLRP1 (NLR family pyrin domain containing 1): PMID 21549690, 22344537, 20402656, 19001480, 22556393, 23719546
- GP6 (glycoprotein VI platelet): PMID 22824115, 22865599, 21715682, 21715682, 24818992
- LPO (lactoperoxidase): PMID 23658909, 23684736, 23850777, 20600218, 21924596
- NFKB1 (nuclear factor kappa B subunit 1): PMID 20528561, 19812361, 19913523, 20175984, 24190977, 20064606
- TAOK1 (TAO kinase 1): PMID 22330065, 24061349, 20175984, 24371467, 22580300, 20064606
- BCL2 (BCL2 apoptosis regulator): PMID 22954795, 19996388, 20510348, 20932959, 24621335, 23811723
- NDUFA5 (NADH:ubiquinone oxidoreductase subunit A5): PMID 20655731, 19883686, 23442855, 24359755, 20490902, 23703906
- CSPG4 (chondroitin sulfate proteoglycan 4): PMID 23216354, 22221582, 24931906, 24354860, 24354860, 21976414
- OPTN (optineurin): PMID 22523976, 20975618, 21240372, 22048642, 21538615, 23000875
- WDTC1 (WD and tetratricopeptide repeats 1): PMID 20348099, 24794731, 20620209, 23703906, 24709060, 21421325
- ETFB (electron transfer flavoprotein subunit beta): PMID 20664875, 24160308, 20563275, 23732560, 20043307, 23882465
- NFKB2 (nuclear factor kappa B subunit 2): PMID 23472850, 20578719, 20175984, 20064606, 21673366, 23312093
- HBB (hemoglobin subunit beta): PMID 20498365, 23224027, 19963409, 19963409, 19963409, 21606586
- PLXNA3 (plexin A3): PMID 21190550, 24048271, 24638408, 20838029, 22766652
- XDH (xanthine dehydrogenase): PMID 21941464, 19800085, 21801494, 21801494, 20507922, 22056511
- PTK2B (protein tyrosine kinase 2 beta): PMID 23719546, 24028624, 21982437, 23811213, 24080184, 23474308
- F3 (coagulation factor III, tissue factor): PMID 23742123, 20536156, 22701174, 21482284, 23510108, 19896672
- SLC9A6 (solute carrier family 9 member A6): PMID 24374309, 21822974, 22253738, 23995977, 23754455, 20346632
- REXO1L1P (REXO1 like 1, pseudogene): PMID 24862559, 20388492, 22113180, 20655731, 21992226, 20103157
- CASP3 (caspase 3): PMID 23399563, 23831038, 22342462, 22387602, 19906953, 20302905
- GLO1 (glyoxalase I): PMID 23360186, 20974739, 21347652, 21264525, 23572951, 24991566
- KSR1 (kinase suppressor of ras 1): PMID 21106175, 23602510, 24069339, 24392717, 20381193, 22305671
- ALB (albumin): PMID 22178267, 24615010, 24686235, 21121638, 21569832, 22840004
- ATP8A2 (ATPase phospholipid transporting 8A2): PMID 23562762, 20348099, 21547611, 21315707, 21398597, 24794731
- LTF (lactotransferrin): PMID 21469647, 21647803, 21049935, 23296540, 20705048, 23215446
- INS (insulin): PMID 20205654, 21761048, 21423632, 21423632, 22374974, 20485848
- MSTO1 (misato mitochondrial distribution and morphology regulator 1): PMID 22525307, 21605701, 20414692, 20446008, 20446008
- PI3 (peptidase inhibitor 3): PMID 22259136, 23722953, 20586410, 23963958, 20030399, 24097394
- HSD17B6 (hydroxysteroid 17-beta dehydrogenase 6): PMID 20831446, 21554000, 21994235, 23912160, 21300801
- CBX8 (chromobox 8): PMID 22592803, 24922645, 22005276, 21393477, 23875632
- CYGB (cytoglobin): PMID 19894137, 22015589, 24493665, 20803752, 20067817, 24250426
- IL6 (interleukin 6): PMID 24376870, 20178632, 20178632, 23571523, 19537921, 22164963
- HPD (4-hydroxyphenylpyruvate dioxygenase): PMID 21689629, 20384132, 21978954, 23778583, 19896672
- GLI2 (GLI family zinc finger 2): PMID 21549690, 23613116, 21858100, 24506813, 21139337, 20015662
- VCAM1 (vascular cell adhesion molecule 1): PMID 22228310, 22330938, 23300290, 23300290, 21720265, 20411618
- DHDDS (dehydrodolichyl diphosphate synthase subunit): PMID 20407082, 24298268, 22865599, 23462817, 23946338
- ALOX5 (arachidonate 5-lipoxygenase): PMID 19809377, 22486866, 21393477, 21393477, 21377515, 21334434
- ICAM1 (intercellular adhesion molecule 1): PMID 20674161, 20674161, 22561630, 22387200, 20508205, 24556222
- HEBP1 (heme binding protein 1): PMID 24634500, 20526679, 20362658, 22048642, 20421342, 25029541
- PRSS3 (serine protease 3): PMID 20209665, 22012665, 20149347, 20886165, 23834277, 21752569
- HSPA4 (heat shock protein family A (Hsp70) member 4): PMID 22223469, 19996388, 22387602, 24051243, 22186191, 23736079
- EMCN (endomucin): PMID 21720631, 20652609, 20859957, 23666732, 24664807, 21840430
- CD4 (CD4 molecule): PMID 23432994, 22559037, 22928106, 20587526, 22691542, 21651451
- BDNF-AS (BDNF antisense RNA): PMID 23670091, 23221974, 23769690, 22956188, 20064606, 23832486
- ITIH4 (inter-alpha-trypsin inhibitor heavy chain 4): PMID 24941220, 23831758, 23339644, 24884609, 24884609, 23909558
- PRDX2 (peroxiredoxin 2): PMID 23294545, 23437212, 23701283, 21980221, 22254090, 24190977
- HAGH (hydroxyacylglutathione hydrolase): PMID 21347652, 21264525, 23572951, 24991566, 23430410, 23572976
- SIRT1 (sirtuin 1): PMID 23930106, 24124769, 22327056, 24845634, 23946338
- RYR1 (ryanodine receptor 1): PMID 20407082, 23349825, 23349825, 24334252, 22666522, 23774281
- GRN (granulin precursor): PMID 24549892, 20188224, 20188224, 20188224, 23325230
- DECR1 (2,4-dienoyl-CoA reductase 1): PMID 20388492, 19937972, 21034561, 19883686, 20199623, 21719731
- EPHB2 (EPH receptor B2): PMID 20352476, 21651451, 22442667, 20402656, 23583805, 23462817
- TNF (tumor necrosis factor): PMID 20392601, 19537921, 22164963, 21382272, 21046982, 23271497
- ACO1 (aconitase 1): PMID 20831446, 22781167, 20858222, 20858222, 22200491, 24002010
- AURKB (aurora kinase B): PMID 20956028, 23613116, 20178374, 21920519, 24266766, 23811213
- MPO (myeloperoxidase): PMID 20556950, 24080450, 21548634, 19745783, 22791284, 21765480
- TP53 (tumor protein p53): PMID 24862559, 21087144, 20932959, 22926048, 24586100, 20590525
- SOD2 (superoxide dismutase 2): PMID 20347443, 23963800, 21224506, 22653994, 21640818, 20708635
- P4HB (prolyl 4-hydroxylase subunit beta): PMID 21500299, 21435343, 21302368, 22963477, 22406321, 22406321
- CASP9 (caspase 9): PMID 20505039, 20067817, 21476075, 24739012, 21647434, 24682087
- LYZ (lysozyme): PMID 21284805, 24816601, 22197395, 21302368, 24895864, 23790299
- MMP2 (matrix metallopeptidase 2): PMID 21817815, 23271497, 23271497, 22577570, 20971256, 24026959
- CDT1 (chromatin licensing and DNA replication factor 1): PMID 21719775, 21719775, 21620781, 22442691, 22442691, 21964344
- CYP2C8 (cytochrome P450 family 2 subfamily C member 8): PMID 24211189, 21094198, 22342442, 21895711, 20118189, 20067817
- ATP1B1 (ATPase Na+/K+ transporting subunit beta 1): PMID 22982781, 22173405, 23249252, 24312057, 20356860, 20356860
- POLD4 (DNA polymerase delta 4, accessory subunit): PMID 22048642, 23743147, 22917978, 22118872, 23811213, 23485651
- MAPK3 (mitogen-activated protein kinase 3): PMID 21034561, 20803133, 22048642, 21640818, 21744422, 21165344
- GGT2P (gamma-glutamyltransferase 2, pseudogene): PMID 24974180, 21447318, 21447318, 20534224, 20550428, 20067817
- CASP8 (caspase 8): PMID 19996388, 20505039, 23243434, 24739012, 23485651
- SLC17A5 (solute carrier family 17 member 5): PMID 21315707, 22081384, 21787717, 22666522, 21146379, 24670333
- TYRP1 (tyrosinase related protein 1): PMID 20831446, 23835914, 20223829, 21801858, 22835775
- IGHA1 (immunoglobulin heavy constant alpha 1): PMID 20091489, 21752569, 20104905, 20030399, 20823119
- GSX1 (GS homeobox 1): PMID 22628560, 22525652, 21601516, 24083827, 23820559, 24662377
- ENO1 (enolase 1): PMID 22494898, 20974739, 19906678, 20096337, 23215693
- EDN1 (endothelin 1): PMID 21673366, 21673366, 22174811, 24145084, 24145084
- SLC7A1 (solute carrier family 7 member 1): PMID 23903536, 21981312, 24376870, 22113180, 23542126, 20194575
- BBS9 (Bardet-Biedl syndrome 9): PMID 21898809, 22239659, 24523771, 21732599, 21858273, 23532793
- BECN1 (beclin 1): PMID 20505039, 25003791, 23811213, 19914257, 23474308
- GLRX (glutaredoxin): PMID 22648419, 22648419, 24379821, 19769456, 19769456, 19769456
- TXN (thioredoxin): PMID 23198979, 20923353, 22484611, 22628550, 22561702, 23242256
- TRAPPC9 (trafficking protein particle complex subunit 9): PMID 23180667, 21755550, 22678432, 24097394, 20600218, 23306953
- UBL4A (ubiquitin like 4A): PMID 21547611, 20962900, 21526975, 21839656, 22279544, 21864906
- TM9SF1 (transmembrane 9 superfamily member 1): PMID 23296522, 20622017, 20622017, 21712440, 23339644, 23440054
- PRDX1 (peroxiredoxin 1): PMID 23956095, 22915745, 24707893, 20096337, 21402726, 22939033
- APRT (adenine phosphoribosyltransferase): PMID 24794731, 21167884, 23047025, 23912160, 19914257
- DDR2 (discoidin domain receptor tyrosine kinase 2): PMID 24741114, 21464954, 24265420, 24265420, 21224506, 24298268
- ISYNA1 (inositol-3-phosphate synthase 1): PMID 24080450, 20864946, 22985936, 23921197, 20551918, 22227475
- SOD1 (superoxide dismutase 1): PMID 22173405, 24078610, 23658909, 20394811, 21056100, 21705975
